phosphatidylinositol 3-kinase regulator activity
Homo sapiens, Harmonizome dataset GO Molecular Function Annotations 2015

Modulates the activity of any of the phosphatidylinositol 3-kinases (PI3Ks). Regulatory subunits can link a PI3K catalytic subunit to upstream signaling events and help position the catalytic subunits close to their lipid substrates. (Gene Ontology, GO_0035014)

Link: http://amigo.geneontology.org/amigo/term/GO:0035014
Set type: molecular function

Genes (8):
- CCKBR (cholecystokinin B receptor)
- KLF4 (KLF transcription factor 4)
- PIK3R1 (phosphoinositide-3-kinase regulatory subunit 1)
- PIK3R2 (phosphoinositide-3-kinase regulatory subunit 2)
- PIK3R3 (phosphoinositide-3-kinase regulatory subunit 3)
- PIK3R5 (phosphoinositide-3-kinase regulatory subunit 5)
- PIK3R6 (phosphoinositide-3-kinase regulatory subunit 6)
- RARA (retinoic acid receptor alpha)
